spinocerebellar ataxia with axonal neuropathy 1
Drosophila melanogaster, Alliance of Genome Resources disease annotations

A nervous system disease characterized by autosomal recessive inheritance of spinocerebellar ataxia and peripheral neuropathy that has material basis in homozygosity for a mutation in the TDP1 gene on chromosome 14q32.11.

Identifier: DOID:0090115
Synonyms: autosomal recessive spinocerebellar ataxia with axonal neuropathy 1; SCAN1; spinocerebellar ataxia type 1 with axonal neuropathy; TDP1-RELATED CONDITION
Parent terms: is a Autosomal Recessive Spinocerebellar Ataxia with Axonal Neuropathy
Evidence codes: IEA electronic annotation

Associated genes (1):
- gkt (glaikit): implicated, CEA (P{KK100809}unspecified) PMID:37476399 | implicated via orthology, IEA based on TDP1 (Hsa), TDP1 (Sce), Tdp1 (Mmu)
